Glycosaminoglycan synthesis in fibroblasts
Homo sapiens, Harmonizome dataset WikiPathways Pathways 2024

Link: https://www.wikipathways.org/pathways/WP5395.html
Set type: pathway
Association: protein-pathway associations from curated pathways
Measurement: association by literature curation

Genes (41):
- B3GALT6 (beta-1,3-galactosyltransferase 6)
- B3GAT1 (beta-1,3-glucuronyltransferase 1)
- B3GAT2 (beta-1,3-glucuronyltransferase 2)
- B3GAT3 (beta-1,3-glucuronyltransferase 3)
- B4GALT7 (beta-1,4-galactosyltransferase 7)
- CHPF (chondroitin polymerizing factor)
- CHPF2 (chondroitin polymerizing factor 2)
- CHST1 (carbohydrate sulfotransferase 1)
- CHST11 (carbohydrate sulfotransferase 11)
- CHST12 (carbohydrate sulfotransferase 12)
- CHST13 (carbohydrate sulfotransferase 13)
- CHST14 (carbohydrate sulfotransferase 14)
- CHST15 (carbohydrate sulfotransferase 15)
- CHST3 (carbohydrate sulfotransferase 3)
- CHST7 (carbohydrate sulfotransferase 7)
- CHSY1 (chondroitin sulfate synthase 1)
- CHSY3 (chondroitin sulfate synthase 3)
- CSGALNACT1 (chondroitin sulfate N-acetylgalactosaminyltransferase 1)
- CSGALNACT2 (chondroitin sulfate N-acetylgalactosaminyltransferase 2)
- DSE (dermatan sulfate epimerase)
- EXT1 (exostosin glycosyltransferase 1)
- EXT2 (exostosin glycosyltransferase 2)
- EXTL1 (exostosin like glycosyltransferase 1)
- EXTL2 (exostosin like glycosyltransferase 2)
- EXTL3 (exostosin like glycosyltransferase 3)
- GLCE (glucuronic acid epimerase)
- HS2ST1 (heparan sulfate 2-O-sulfotransferase 1)
- HS3ST1 (heparan sulfate-glucosamine 3-sulfotransferase 1)
- HS3ST2 (heparan sulfate-glucosamine 3-sulfotransferase 2)
- HS3ST3A1 (heparan sulfate-glucosamine 3-sulfotransferase 3A1)
- HS3ST3B1 (heparan sulfate-glucosamine 3-sulfotransferase 3B1)
- HS6ST1 (heparan sulfate 6-O-sulfotransferase 1)
- HS6ST2 (heparan sulfate 6-O-sulfotransferase 2)
- HS6ST3 (heparan sulfate 6-O-sulfotransferase 3)
- NDST1 (N-deacetylase and N-sulfotransferase 1)
- NDST2 (N-deacetylase and N-sulfotransferase 2)
- NDST3 (N-deacetylase and N-sulfotransferase 3)
- NDST4 (N-deacetylase and N-sulfotransferase 4)
- UST (uronyl 2-sulfotransferase)
- XYLT1 (xylosyltransferase 1)
- XYLT2 (xylosyltransferase 2)
